Organism: Homo sapiens
Source: Harmonizome dataset Kinase Library Serine Threonine Kinome Atlas
Set type: kinase
Association: substrate-kinase associations from high-thorughput phosphoproteomics data
Measurement: protein phosphorylation by PSPA

Genes (100):
MAST2, PDE3B, SCAF1, APTX, TTN, PPP1R10, ASPM, HUWE1, PRICKLE3, TOR4A, BAHD1, PDE3A, TRA2A, MKI67, MAST4, DGKZ, DDX54, MYO9B, FTSJ3, CDK13, UBE2O, PARP10, KAT5, EIF4G1, RBM17,
SOX9, ESR1, RASAL3, RASAL2, CRACR2B, GLI2, PBRM1, SRGAP3, LTF, FRMD4B, ATRIP, ESR2, PLCB3, CREBZF, KDM3B, SRSF2, AKAP17A, DOT1L, MLPH, GAS7, CENPA, SMCHD1, DMXL1, FLJ22184, KIF13B,
SRBD1, ATRX, DRD4, WDR4, ANKRD33B, PHETA1, RARA, TBC1D12, KIF7, TP53BP1, GRK7, KCNN2, AEBP2, CHERP, SORBS2, NUCKS1, H1-4, LHX2, PYGO2, SRSF10, CDCA2, CDCA7, ZFP91, NFATC4, RNF111,
RFX5, UBR5, CDC25B, CDC25A, ZNF318, SLC66A2, RALA, MSANTD4, RBM8A, RBM15B, PPIP5K2, KCNJ16, SF1, ZNF212, ATOSB, SRRM1, SRRM2, ARHGAP21, SLA2, ALPK3, PIANP, CCDC9, PRP4K, ARHGEF2, SETD2

Set: AURC
aurora kinase C. This gene encodes a member of the Aurora subfamily of serine/threonine protein kinases. The encoded protein is a chromosomal passenger protein that forms complexes with Aurora-B and inner centromere proteins and may play a role in organizing microtubules in relation to centrosome/spindle function during mitosis. This gene is overexpressed in several cancer cell lines, suggesting an involvement in oncogenic signal transduction. Alternative splicing results in multiple transcript variants. [provided by RefSeq, Jul 2008] (NCBI Entrez Gene Database, 6795)
